Compounds and their targets, Probes & Drugs
Organism: Homo sapiens

PD134778: CELA2A (covalent); ELANE (covalent)
PD134779: CELA2A (covalent); ELANE (covalent)
PD134780: CELA2A (covalent); ELANE (covalent)
PD134781: CELA2A (covalent); ELANE (covalent)
PD134782: CELA2A (covalent); ELANE (covalent)
PD134783: CELA2A (covalent); ELANE (covalent)
PD134784: CELA2A (covalent); ELANE (covalent)
PD134785: CELA2A (covalent); ELANE (covalent)
PD194343: CELH (inhibitor; covalent)
GSK-923295: CENPE (biochemical pActivity 7.89; cellular pActivity 7.27)
NVP 231: CERK (inhibitor; biochemical pActivity 7.9)
HPA-12: CERT1 (biochemical pActivity 5.4)
ALISOL A: CES2 (biochemical pActivity 4.0); NR1H4 (cellular pActivity 4.99)
bis(4-nitrophenyl) hydrogen phosphate: CES2 (biochemical pActivity 5.21)
Bavachinin: CES2 (biochemical pActivity 5.37); PPARG (biochemical pActivity 6.44; cellular pActivity 6.14); RORC (biochemical pActivity 4.95)
BENZOIN: CES2 (biochemical pActivity 5.61; cellular pActivity 5.65); LMNA (biochemical pActivity 4.9); F12 (biochemical pActivity 5.65)
Phenyl-1,2-butanedione: CES2 (biochemical pActivity 5.66)
β-Amyron: CES2 (biochemical pActivity 5.72); PTGS1 (biochemical pActivity 4.38)
Acetyl benzoyl: CES2 (biochemical pActivity 5.74); F12 (biochemical pActivity 5.74)
PD179147: CES2 (biochemical pActivity 5.98)
PD179112: CES2 (biochemical pActivity 6.08)
PD179153: CES2 (biochemical pActivity 6.19)
PD179140: CES2 (biochemical pActivity 6.41)
PD129614: CES2 (biochemical pActivity 6.45); F12 (biochemical pActivity 6.45)
PD178407: CES2 (biochemical pActivity 6.51); CES2C (biochemical pActivity 6.35); JHE (biochemical pActivity 5.85)
PD179148: CES2 (biochemical pActivity 6.52); F12 (biochemical pActivity 6.59)
PD179141: CES2 (biochemical pActivity 6.57)
PD179138: CES2 (biochemical pActivity 6.58)
PD179145: CES2 (biochemical pActivity 6.6)
PD179149: CES2 (biochemical pActivity 6.82)
PD179150: CES2 (biochemical pActivity 6.82)
PD179156: CES2 (biochemical pActivity 6.86); F12 (biochemical pActivity 6.86)
PD179144: CES2 (biochemical pActivity 6.92)
PD179134: CES2 (biochemical pActivity 7.0)
PD119669: CES2 (biochemical pActivity 7.11)
PD179168: CES2 (biochemical pActivity 7.14); F12 (biochemical pActivity 8.3)
PD179151: CES2 (biochemical pActivity 7.15)
PD181650: CES2 (biochemical pActivity 7.15); F12 (biochemical pActivity 7.15); FBA (biochemical pActivity 4.8)
JW 480: CES2 (biochemical pActivity 7.21)
PD179143: CES2 (biochemical pActivity 7.21)
